CD68 (Homo sapiens): relations recorded in curated interaction databases

CD68 interacts with ADRB2 (BioGRID) [PMID 24561123]; AGR2 (IntAct/BioGRID) [PMID 32296183]; AQP6 (IntAct/BioGRID) [PMID 32296183]; BZW2 (IntAct/BioGRID) [PMID 26186194, 28514442, 33961781]; CD276 (BioGRID) [PMID 33961781]; CFTR (IntAct) [PMID 35156780]; CLEC2D (IntAct/BioGRID) [PMID 32296183]; COG6 (BioGRID) [PMID 26186194]; EIF2B5 (BioGRID) [PMID 26186194, 33961781]; GRN (IntAct/BioGRID) [PMID 26186194, 28514442, 33961781]; HNF4A (BIND) [PMID 14988562]; KIF14 (IntAct/BioGRID) [PMID 26186194, 28514442, 33961781]; KTN1 (IntAct/BioGRID) [PMID 32296183]; LGALS1 (IntAct/BioGRID) [PMID 26186194, 28514442, 33961781]; LGALS3 (BioGRID) [PMID 26186194]; LGALS8 (BioGRID) [PMID 34225486]; MAL2 (IntAct/BioGRID) [PMID 32296183]; MTX3 (IntAct/BioGRID) [PMID 26186194, 28514442, 33961781]; MUC1 (IntAct/BioGRID) [PMID 32296183]; PLEKHB2 (IntAct/BioGRID) [PMID 32296183]; RALGDS (IntAct/BioGRID) [PMID 21988832]; RARS1 (IntAct/BioGRID) [PMID 26186194, 28514442, 33961781]; SAAL1 (IntAct/BioGRID) [PMID 26186194, 28514442, 33961781]; SERPINA12 (BioGRID) [PMID 33961781]; SGTB (IntAct/BioGRID) [PMID 32296183].
CD68 interacts with TMEM179B (IntAct/BioGRID) [PMID 32296183]; TNPO2 (IntAct/BioGRID) [PMID 26186194, 28514442, 33961781]; TOMM6 (IntAct/BioGRID) [PMID 32296183]; TTI1 (IntAct/BioGRID) [PMID 26186194, 28514442, 33961781]; TUBGCP4 (BioGRID) [PMID 26186194, 33961781].